# GO0045930 negative regulation of mitotic cell cycle

Organism: Mus musculus
Source: miEAA, miRWalk GO mature

microRNAs (24):
mmu-miR-124-3p mmu-miR-136-5p mmu-miR-140-5p mmu-miR-15a-5p mmu-miR-16-5p mmu-miR-181a-1-3p mmu-miR-181a-5p mmu-miR-195a-5p mmu-miR-210-3p mmu-miR-223-3p mmu-miR-23b-3p mmu-miR-24-3p mmu-miR-27b-3p mmu-miR-30a-5p mmu-miR-30e-5p mmu-miR-324-3p mmu-miR-340-5p mmu-miR-34a-5p mmu-miR-34c-5p mmu-miR-425-5p mmu-miR-449a-5p mmu-miR-497a-5p mmu-miR-503-5p mmu-miR-7b-5p
